# methylglyoxal synthase activity

Organism: Homo sapiens
Source: Gene Ontology annotations
Aspect: molecular function
Evidence codes: IEA electronic annotation; ISS sequence or structural similarity

Catalysis of the reaction: glycerone phosphate = methylglyoxal + phosphate.

Genes annotated directly (1):
- TPI1 (triosephosphate isomerase 1): enables, IEA; ISS

Identifier: GO:0008929
Parent terms: is a carbon-oxygen lyase activity, acting on phosphates
